G beta:gamma signalling through PLC beta
Homo sapiens, Harmonizome dataset Reactome Pathways 2014

Link: http://www.reactome.org/PathwayBrowser/#/R-HSA-418217
Set type: pathway

Genes (20):
- GNG13 (G protein subunit gamma 13)
- GNB4 (G protein subunit beta 4)
- GNG4 (G protein subunit gamma 4)
- GNGT1 (G protein subunit gamma transducin 1)
- GNG5 (G protein subunit gamma 5)
- GNG8 (G protein subunit gamma 8)
- GNG11 (G protein subunit gamma 11)
- PLCB2 (phospholipase C beta 2)
- GNB1 (G protein subunit beta 1)
- GNG3 (G protein subunit gamma 3)
- GNG10 (G protein subunit gamma 10)
- GNG12 (G protein subunit gamma 12)
- GNB2 (G protein subunit beta 2)
- PLCB1 (phospholipase C beta 1)
- GNGT2 (G protein subunit gamma transducin 2)
- GNG2 (G protein subunit gamma 2)
- GNG7 (G protein subunit gamma 7)
- GNB3 (G protein subunit beta 3)
- GNB5 (G protein subunit beta 5)
- PLCB3 (phospholipase C beta 3)
